Set: positive regulation of catabolic process
Species: Homo sapiens
Database: Harmonizome dataset GO Biological Process Annotations 2015
Description: Any process that activates or increases the frequency, rate or extent of the chemical reactions and pathways resulting in the breakdown of substances. (Gene Ontology, GO_0009896)
Link: http://amigo.geneontology.org/amigo/term/GO:0009896
Set type: biological process

Genes (303):
GJA1, PSMD7, PSME3, GPD1, TNF, CUL3, PSMB7, ARNT, NANOS3, PPARA, GCLC, AURKA, HIF1A, RACK1, SNX9, PIM2, MLXIPL, GGA3, OSBPL7, PSMB9, IRS2, NKD2, PSMD3, APOE, AGO2,
UBE2D1, MAPK15, SH3D19, SUMO1, UBE2V2, NRDC, ANAPC5, TAF1, PRKCD, UVRAG, EGF, CUL4B, POLR2G, PSME2, PSMD5, TNFAIP3, GPLD1, NUB1, PSME1, APOC2, CPEB3, FBXW7, TRIB3, PARK7, GGA1,
BBS7, IL33, IRS1, BECN1, CNOT8, ITCH, PTK2B, PSMC1, UQCC2, RNF180, CDC26, TRIM13, DISC1, CNOT7, INS, PSMC2, PSMD12, MYLIP, INSR, NKD1, GCK, PSMB1, CDC20, MDM2, TBC1D5,
CPT1A, NANOS2, IGF1, TRIB1, DAB2IP, CSNK1D, APC, ANAPC11, RALB, ATG4B, ADRA2A, WAC, PLK3, OAZ3, PSMC5, OAZ1, C4BPA, GSK3A, PLIN5, HTR2A, ANAPC2, PSMD9, SMURF1, C4BPB, CDK1,
ANAPC10, KCNE2, GBA1, APOA1, PSMB10, NDFIP1, SUMO3, PRKAA2, DDRGK1, DACT1, PSMD8, BTG2, CCDC22, GTPBP1, CDC16, NEDD4L, LRRK2, SNX1, PSMA7, CDC27, SIRT2, HSPBP1, MTDH, NSMCE2, STX5,
LPCAT1, ANAPC7, PRKCE, PSMA8, PHKG2, FBXO5, DAB2, DLGAP5, ZFP36L2, SNX33, SORL1, PSME4, PSMA3, RAPGEF3, AADAC, PTPN1, SQSTM1, GAPDHS, ZC3HAV1, RNF139, ANAPC1, ATP5IF1, PIK3CB, WNT5A, UBC,
P2RX7, AMBRA1, SMC5, TP53INP2, COP1, PLK1, IL1B, ZFP36, GPC3, IER3, RHBDD3, PSMA1, AXIN1, PSMD2, STUB1, FOXO1, FBXL5, PSMC3, NDUFA13, ELAPOR1, PCSK9, PSMB3, CDKN1B, PINK1, VCP,
NSF, PTK2, TP53INP1, IFNG, SKP1, VIP, FBXO22, PRKN, PACSIN3, TNRC6B, CBLB, AKT2, FURIN, PTEN, SUPV3L1, WDFY3, DTHD1, CAV3, USP5, CLU, SOCS5, ABHD5, ABCD2, PSMD11, CDC23,
ASB9, PSMF1, SOX9, TMEM59, TIPARP, PSMD13, PNPT1, SEC22B, ZFAND2A, RCHY1, HERPUD1, ULK1, PLEKHF1, FZR1, PSMB2, PCNA, OAZ2, SH3BP4, SMAD7, APOA2, PRICKLE1, SUPT5H, BTRC, SOCS4, FABP1,
PSMC4, PSMD6, SIRT1, PSMB5, RAB7A, SNCA, BAD, TRIB2, ESPL1, CDK5RAP3, RB1, PNPLA2, CTSC, ADAM8, PLK2, PAFAH1B2, PSMD1, GSK3B, LARP1, ADAM9, ENTPD5, PSMA2, PSMA4, TRIM67, APOA5,
ANAPC4, DCN, RAB12, PSMB8, PSMD4, ANGPTL3, PABPC1, CSNK2A1, PSMA5, PSMD14, TOB1, DVL1, EGLN2, ZC3H12A, PSEN1, UBA52, PSMC6, CSNK2A3, CNOT1, BARD1, BNIP3, UBE2C, PIAS1, SCOC, TWIST1,
CCNB1, PSMD10, PSMB4, UBB, ATG7, PRKAA1, PSMB6, VPS28, CEBPA, PSMB11, UBE2E1, NANOS1, PSMA6, TNRC6C, BAX, TFEB, KEAP1, ADRA1B, TNFRSF1B, SOX17, CUL1, NEDD4, SUMO2, AKT1, TRIM32,
XBP1, RPS27A, SVIP
